Transcription factor: ARNT (aryl hydrocarbon receptor nuclear translocator)
Species: Homo sapiens
Database: ChEA3 tissue library, heart
Content: genes co-expressed with the factor in samples of this tissue

Co-expressed genes (300):
GOLGA1, RABEP1, ECPAS, DCTN4, TMEM131, IFT172, ZNF224, DDHD2, IPO8, UBE4A, ARHGEF10, COG3, UBE3C, RBBP5, ZNF234, CTR9, RABGEF1, KIAA0319L, USP40, UBR2, ZFYVE26, KLC1, USO1, TSTD2, LIX1L,
SOS1, GON4L, TENT2, MAP4K3, GBF1, TRAPPC10, DNAJC24, USP48, SEC24B, MIA3, SPAG9, TEP1, OSBPL2, ARHGEF7, UBN1, GIT2, PPP1R21, TFDP2, PARP6, FKBP15, ZMYM6, MED23, DCAF10, BLTP2, TMCC1,
SNAPC3, GID4, DNAJC13, RNF111, DNAAF9, NPHP3, TMEM131L, ZHX1, USP4, SCFD1, RSPH3, ZMYND11, GIGYF2, NOM1, SEC23IP, ARPIN, PARN, CDC27, HBS1L, ARHGEF11, UPF2, C6orf89, DCAF5, SEC22C, DDX24,
GOSR2, MAGI1, RAB5B, ACO1, HPS4, APPL2, ELP3, RAB22A, ALS2, FBXO42, NUB1, TRAPPC8, BTRC, MBTPS1, ZZEF1, USP25, SNX19, TGFBRAP1, STRN3, TRMT2B, VPS26B, EXOC2, ZNF7, CLINT1, FBXW2,
PUS10, SLC4A1AP, BIVM-ERCC5, GFOD2, MFN1, CDK19, SPG11, COG2, N4BP1, TANK, RNF149, ODR4, SCO1, ULK2, HEATR5B, CDK5RAP2, TBC1D5, CAPN7, DOP1B, ENTPD5, ANAPC5, TTC12, CDK13, CDV3, SCAF11,
RELCH, KDM4C, ATG16L1, HGSNAT, ATRN, EMSY, NOL8, TSLIG2, SNIP1, FAM120A, NFKB1, PTPRA, OSBP, HCFC2, B3GALNT2, CMTR1, INPP4A, ACAD11, IRAK4, KLHL27, PDE8A, HERC3, HDAC8, SNX1, TIMM10B,
GNL3L, DENND5A, AGO4, WDR47, TCTN1, DNAJC16, FKTN, RUFY2, BICRAL, TTC14, ZNF568, FCHSD2, SOS2, DIXDC1, ZNF510, ATF6, TERF2, NSMAF, SETD3, WAC, GOLGA2, ARFGEF2, EEA1, ZXDC, NOP9,
ABI1, STX7, COPS2, ANKRD27, TNRC6A, CLK4, PRDM15, PHF20, GEMIN5, IKBKB, MSL3, IFT46, OGT, PNPO, PAN3, IFNAR1, KMT5B, TRIM68, BIVM, CAMSAP2, OXSR1, GLG1, HMGXB3, ZNF250, JAK1,
ZNF461, TBCCD1, FAM13B, NUP98, FAM120B, MAP3K2, GCLC, RAB3GAP1, DCAF1, SLC35D1, KCTD18, ZNF45, TUBGCP5, TEX2, THOC5, ADIPOR2, RBL2, CRYZL1, FARP2, ZNF285, NCBP1, TCEANC, AP3B1, RFFL, KLHDC10,
CEP112, MTHFSD, GK5, EML1, RPS6KC1, ACOT9, TMEM192, ENDOV, ARHGEF3, CSDE1, ZNF318, POLM, TMED10, FAN1, FAM8A1, FBXO7, TFIP11, PJA2, MTDH, RBSN, ERC1, PPWD1, TRIM38, SRRD, TTC13,
SMARCA2, FAM114A2, KTN1, MAP7D3, CC2D1B, UGGT1, TYW1, TRIM32, EFCAB14, HIF1AN, TXNDC15, GTPBP10, USP45, BECN1, NR2C2, SENP2, PARD3B, RMC1, BRD10, SPTLC2, LAMA3, ANKRD17, ZFR, LATS1, ZFC3H1,
BSDC1, EXOC1, ZSCAN30, ARHGAP21, LNPK, UIMC1, UBE4B, PTPRM, SNAP29, LEPROT, WDR37, INTS8, DEPDC5, FHIP2A, MIER1, PHF21A, VPS45, TSPYL1, CDC42BPB, MED17, ASH1L, KIF13A, CEP44, PPP3CB, YIPF6
